stress fiber assembly
Sus scrofa, Gene Ontology annotations

The aggregation, arrangement and bonding together of a set of components to form a stress fiber. A stress fiber is a contractile actin filament bundle that consists of short actin filaments with alternating polarity.

Identifier: GO:0043149
Parent terms: is a contractile actin filament bundle assembly; is a actomyosin structure organization
Aspect: biological process
Evidence codes: IBA biological aspect of ancestor; IEA electronic annotation; ISS sequence or structural similarity

Genes annotated directly (4):
- ITGB5 (integrin subunit beta 5): involved in, IBA; IEA
- PHACTR1 (phosphatase and actin regulator 1): involved in, IBA
- RHOA (ras homolog family member A): involved in, ISS; IBA; IEA
- FAM171A1 (family with sequence similarity 171 member A1): involved in, IBA; IEA

Genes annotated directly: involved in, IEA (8):
ARRB1 CUL3 FHDC1 KCTD13 LUZP1 SRC TNFAIP1 ZYX
